Organism: Homo sapiens
Source: Harmonizome dataset GO Biological Process Annotations 2023
Set type: biological process
Association: gene-biological process associations from curated gene annotations
Measurement: association by literature curation

Genes (39):
- CPLX1 (complexin 1)
- VAMP2 (vesicle associated membrane protein 2)
- SYN2 (synapsin II)
- SYT1 (synaptotagmin 1)
- LIN7C (lin-7 cell polarity scaffold C)
- SNAPIN (SNAP associated protein)
- STX1A (syntaxin 1A)
- SNPH (syntaphilin)
- NRXN1 (neurexin 1)
- RAB3A (RAB3A, member RAS oncogene family)
- CPLX4 (complexin 4)
- LIN7A (lin-7 cell polarity scaffold A)
- RIMS1 (regulating synaptic membrane exocytosis 1)
- SLC32A1 (solute carrier family 32 member 1)
- BRSK1 (BR serine/threonine kinase 1)
- OTOF (otoferlin)
- CPLX2 (complexin 2)
- PCLO (piccolo presynaptic cytomatrix protein)
- STXBP2 (syntaxin binding protein 2)
- SYN3 (synapsin III)
- LIN7B (lin-7 cell polarity scaffold B)
- SYN1 (synapsin I)
- NRXN2 (neurexin 2)
- SNCA (synuclein alpha)
- STXBP3 (syntaxin binding protein 3)
- PPFIA3 (PPFI scaffold protein A3)
- PIP5K1C (phosphatidylinositol-4-phosphate 5-kinase type 1 gamma)
- DVL1 (dishevelled segment polarity protein 1)
- CDK5 (cyclin dependent kinase 5)
- GRM4 (glutamate metabotropic receptor 4)
- SYT10 (synaptotagmin 10)
- SNAP25 (synaptosome associated protein 25)
- PDZD11 (PDZ domain containing 11)
- PTPRN2 (protein tyrosine phosphatase receptor type N2)
- HRH3 (histamine receptor H3)
- STXBP1 (syntaxin binding protein 1)
- DNAJC5 (DnaJ heat shock protein family (Hsp40) member C5)
- UNC13A (unc-13 homolog A)
- CPLX3 (complexin 3)

Gene list: signal release from synapse
Link: http://amigo.geneontology.org/amigo/term/GO_0099643
